Organism: Rattus norvegicus
Source: Rat Genome Database disease ontology annotations
Evidence codes: ISO sequence orthology

Genes annotated directly (1):
- Plod3 (procollagen-lysine, 2-oxoglutarate 5-dioxygenase 3): ISO from CTD; ISO from OMIM; ISO from ClinVar PMID:17576681

Disease: BCARD syndrome
A connective tissue disease characterized by bone abnormalities, including low bone mineral density, scoliosis, contractures of the fingers and other joints, prominent knees, and rare pathologic fractures; cataract and other ocular abnormalities, including high myopia, optically empty vitreous, and risk for retinal detachment; risk of arterial rupture due to vascular aneurysm or dissection; and sensorineural deafness that has material basis in homozygous or compound heterozygous mutation in the PLOD3 gene on chromosome 7q22.
Identifier: DOID:0061197
Synonyms: BCARD; BONE ABNORMALITIES, CATARACT, ARTERIAL RUPTURE, AND DEAFNESS; bone fragility with contractures, arterial rupture, and deafness; LH3 Deficiency; Lysyl Hydroxylase 3 Deficiency; PLOD3-RELATED CONDITION
Parent terms: is a autosomal recessive disease; is a connective tissue disease; is a Contracture; is a Spontaneous Rupture
